Organism: Homo sapiens
Source: Enrichr library DisGeNET
Set type: genes associated with a disease
Resource: https://www.disgenet.org

Genes (20):
TICAM1, STAT1, TRAF3, TLR3, TNF, TRIM69, CXCR3, TYK2, ACKR1, UNC93B1, LAMC2, IRF3, IKBKG, MIR155, SEMA6A, CSF2, IRAK4, CX3CR1, TBK1, CCR2

Gene list: Herpes encephalitis
